Organism: Drosophila melanogaster
Source: Alliance of Genome Resources disease annotations
Evidence codes: IEA electronic annotation

Associated genes (1):
- LysRS (Lysyl-tRNA synthetase): implicated via orthology, IEA based on KARS1 (Hsa), KRS1 (Sce)

Disease: Charcot-Marie-Tooth disease recessive intermediate B
A Charcot-Marie-Tooth disease intermediate type that has material basis in compound heterozygous mutation in the KARS gene on chromosome 16q23.
Identifier: DOID:0110204
Synonyms: autosomal recessive intermediate Charcot-Marie-Tooth disease type B; Charcot-Marie-Tooth neuropathy recessive intermediate B; CMTRIB; RI-CMTB
Parent terms: is a Charcot-Marie-Tooth disease intermediate type; is a autosomal recessive disease
